Organism: Homo sapiens
Source: TFLink, small-scale evidence

Targets (8):
- BCL6 (BCL6 transcription repressor): chromatin immunoprecipitation assay, inferred by curator [GTRD, ReMap, TRRUST]; PMID 29126285, 10601358, 27924024, 17785200, 29087512
- CASP10 (caspase 10): chromatin immunoprecipitation assay, inferred by curator [GTRD, IntAct_via_DoRothEA, ReMap]; PMID 29126285, 23541952, 27924024, 24234451
- CD68 (CD68 molecule): chromatin immunoprecipitation assay, inferred by curator [GTRD, ReMap, TRRUST]; PMID 29087512, 29126285, 27924024, 12676954
- CFLAR (CASP8 and FADD like apoptosis regulator): chromatin immunoprecipitation assay, inferred by curator [GTRD, IntAct_via_DoRothEA, ReMap]; PMID 29126285, 23541952, 27924024, 24234451
- CIITA (class II major histocompatibility complex transactivator): chromatin immunoprecipitation assay, inferred by curator [FANTOM4_via_DoRothEA, GTRD, ReMap]; PMID 11777970, 29126285, 27924024, 20211142
- FCER2 (Fc epsilon receptor II): chromatin immunoprecipitation assay, inferred by curator [GTRD, ReMap, TRRUST]; PMID 29087512, 29126285, 27924024, 11342629
- IRF3 (interferon regulatory factor 3): chromatin immunoprecipitation assay, inferred by curator [GTRD, ReMap, TRRUST]; PMID 29087512, 29126285, 27924024, 19955181
- MS4A1 (membrane spanning 4-domains A1): chromatin immunoprecipitation assay, inferred by curator [GTRD, ReMap, TRRUST]; PMID 29126285, 29087512, 19769942, 27924024

Transcription factor: IRF4 (interferon regulatory factor 4)
